locomotory behavior (GO:0007626)
Rattus norvegicus, miEAA, GO Annotations indirect mature

microRNAs (17):
- rno-miR-195-5p
- rno-miR-144-3p
- rno-miR-21-3p
- rno-miR-216a-5p
- rno-miR-1-3p
- rno-miR-26a-5p
- rno-miR-212-3p
- rno-miR-145-5p
- rno-miR-128-3p
- rno-miR-146a-5p
- rno-miR-132-3p
- rno-miR-290
- rno-miR-21-5p
- rno-let-7d-5p
- rno-miR-26b-5p
- rno-miR-141-3p
- rno-miR-351-5p
